Organism: Mus musculus
Source: miEAA, GO Annotations mature

microRNAs (1):
mmu-miR-375-3p

microRNA set: cellular response to cytokine stimulus (GO:0071345)
